Organism: Homo sapiens
Source: Harmonizome dataset HMDB Metabolites of Enzymes
Set type: metabolite
Association: protein-metabolite associations by manual literature curation
Measurement: association by literature curation

Genes (77):
ABCB4, APOA5, ARFGAP1, ATP10A, ATP10B, ATP10D, ATP11A, ATP11B, ATP11C, ATP8A1, ATP8A2, ATP8B1, ATP8B2, ATP8B3, ATP8B4, ATP9A, BDH1, CEPT1, CHKA, CHPT1, CLC, LCAT, LPCAT1, LPCAT2, LPCAT3,
LRAT, LYPLA1, LYPLA2, MOGAT2, PCTP, PCYT1A, PCYT1B, PEBP1, PEBP4, PEMT, PITPNA, PITPNB, PITPNM1, PITPNM2, PITPNM3, PLA2G10, PLA2G12A, PLA2G12B, PLA2G15, PLA2G1B, PLA2G2A, PLA2G2C, PLA2G2D, PLA2G2E, PLA2G2F,
PLA2G3, PLA2G4A, PLA2G4B, PLA2G4C, PLA2G4D, PLA2G4E, PLA2G4F, PLA2G5, PLA2G6, PLB1, PLCD3, PLD1, PLD2, PLD3, PLD4, PLD6, PLSCR1, PLSCR2, PLSCR3, PLSCR4, PLSCR5, PLTP, PNPLA6, PTDSS1, SCGB1A1,
SGMS1, SGMS2

Gene list: PC(18:1(11Z)/24:1(15Z))
Link: http://www.hmdb.ca/metabolites/HMDB08092
